Organism: Homo sapiens
Source: Enrichr library Rare Diseases GeneRIF ARCHS4 Predictions
Set type: genes associated with a disease
Resource: https://www.ncbi.nlm.nih.gov/gene/about-generif

Genes (200):
TFEC, PARVG, C3AR1, APOBR, SIRPB1, LCP1, DPEP2, TRAF1, HCLS1, CCR1, PTAFR, CFP, TRIM22, ALOX5, LILRA1, EMILIN2, RASSF5, IKZF1, TNFSF13, RNF19B, PLEKHO1, TNFRSF14, ADPRH, IRF8, HLA-A,
TYMP, RPS6KA1, APOL3, RIN3, ADAM8, PPP1R18, NPL, NOD2, LILRB4, LSP1, CYBA, CYTH4, MYO1G, PTK2B, ARHGAP4, CYTH1, OAS2, RHOG, CCR5, FGR, IRAK3, ARAP1, SPI1, ARHGAP25, ADA2,
WAS, SIGLEC9, FCGR2C, MPEG1, TLR1, PLCB2, TLR2, CD40, TNIP1, NCF1B, TBXAS1, IL6R, SIGLEC1, MAN2B1, LILRB2, FCER1G, HLA-DRB1, C5AR1, SIRPA, GBP2, DHX58, PRKCD, FMNL1, IRF5, WIPF1,
CD68, TNFAIP8, FGD2, PNRC1, NCF2, LAPTM5, LILRB1, PIK3R5, SYK, AKNA, LITAF, APBB1IP, IRF1, SLC43A2, MYO9B, CFLAR, CD80, MGAT1, CSF2RB, FNBP1, PILRA, CLEC7A, GPSM3, ARRB2, ADCY7,
HLA-E, LILRA6, ITGAM, IRF7, PTPN6, HLA-DPB1, CLEC4E, LRRC25, ADORA2A, TLR4, KLF13, HLA-DMB, ARHGAP27, NCF1C, LYN, AOAH, RELT, OSCAR, EPSTI1, CD48, PLEKHO2, SAMSN1, RCSD1, LILRB3, ELF4,
CYBB, SP110, ADGRE2, STX11, DOK3, CORO1A, PSTPIP1, OGFRL1, ISG20, PIK3CG, TFEB, PIK3CD, NINJ1, DOCK10, SASH3, CSF1R, IL17RA, TAP1, MX2, LCP2, IFI30, RASSF2, LGALS9, CHST11, SMAP2,
CTSS, HCK, PTPRC, MYO1F, HLA-B, FGL2, CD53, ITGAX, DDX60L, TLR8, SLC15A3, ARHGAP45, VAV1, IL10RA, STAT6, NCF4, ARHGAP30, NCKAP1L, CTSZ, CD86, PIK3AP1, AMPD3, SLAMF7, IGSF6, HLA-DPA1,
CD37, PLEK, PTPRE, CD84, SQOR, DOCK8, HVCN1, DOCK2, TNFAIP2, TNFRSF1B, APOL6, NCF1, PPM1M, SAMHD1, NFKB1, CD74, THEMIS2, SIPA1, PARP14, GBP4, GMIP, EVI2B, NLRC5, SLC12A6, FCGR2B

Set: Blastic plasmacytoid dendritic cell
